# Breast_Lee07_7genes

Organism: Homo sapiens
Source: GeneSigDB
Tissue: Breast
Study organism: Human
Platform: Agilent_Human1Av2
Source paper: PMID 17640171, Table31

Table 3. Alterations of Invasion- and Metastasis-Related Genes Identified Using Microarray of Genistein-Treated HCC1395 Breast Cancer Cells Abbreviation is as follows: qRT-PCR  quantitative real-time reverse transcription polymerase chain reaction. *Fold changes are shown as log2 values.

Genes (7):
MMP7, ATF3, CXCL12, MMP2, TFPI2, DNMT1, ADI1
